ZSCAN32 (zinc finger and SCAN domain containing 32)
Homo sapiens, ChEA3, ARCHS4 co-expression library

Content: the 300 genes whose expression follows the factor's most closely across public RNA-seq samples

Co-expressed genes (300):
MTCO1P21, MTCO2P21, HNRNPA1P31, DCAF17, TRBV29-1, PARG, TRBV6-9, OR8I1P, HERC6, PIGPP3, KIR3DS1, CDK7P1, OR2W4P, SLC25A24P2, TNPO3, PIGS, BORA, TRBV11-1, TRBV29OR9-2, BMAL1, ORAI1, UQCRFS1P3, TRBV6-4, ILF2, MTND2P4,
TRBV5-3, HELZ, POLR1B, SLC25A38P1, TRBV11-3, NBPF11, SPATA31E2P, ZNF767P, SLC25A38, TRBV3-2, RWDD4P1, CCT8, DPH2, ITM2BP1, USP11, PPIAP24, NARS1, RMDN3, ZNF324, IFITM9P, AGK, THAP11, PIAS3, NFYA, ZFY,
TRBV5-7, TRBV7-7, LGALS8, HMGN4, RPL17P35, TRBV21-1, KIF22, RBM4, RPL23AP40, TRGV3, PRKCI, RESF1, CENPO, RPS2P39, ZSWIM5P2, TRBV13, LSG1, SEC24C, TRBV5-5, TNP2, DPPA5P1, DDX46, OGFOD1, METTL23, PTPN9,
DNAJA1, GAPDHP19, SPNS1, UBE2G1, TRBV10-2, NMNAT3, HNRNPC, KAT14, GOLGA5, USP39, POLDIP3, GOLGA2P6, ATP8A2P3, MARCKSL1P1, TRAV24, ST6GALNAC4P1, ABCF2, LILRP1, EDEM2, CDC123, TRBV7-8, TRBV30, PPOX, NOL8, VMA22,
TRBV14, INTS14, FABP5P12, CCNB3, GLT8D1, PSMD4P1, CCDC126, THEMIS, MTND4P17, LDHBP3, GGA2, XRCC5, MRPL44, GBP2, GDI2, SKAP1, GTF2A2, HMGB1P42, ATP5F1B, GOLPH3L, ZNF586, TARDBP, MTHFSD, ZBTB2, THAP1,
CCP110, UTP14A, MTREX, CDCA5, PPP2R5C, RNF185, GFM2, TMEM209, APEX1, ACTR8, DHFRP1, PREB, TRBV24-1, MTCO2P3, FOXD4L1, DDX55, COPS3, FARSB, PPP1R16B, YTHDF2, GTF2E2, ZNF668, TCP1, TARDBPP2, XRCC6,
ATP5PFP1, LTN1, RAE1, GARS1, TRBC2, HSD3BP3, TRGV4, TRBV12-5, MTND1P2, CCT4, WDR45, BCCIP, ZBTB6, CSE1L, EPM2A, RSL1D1, ZC3H11A, LRR1, GSDMD, SLC30A5, TIMM17A, LRIF1, LRRC37A6P, BRAP, CYCSP28,
MORF4L1, RPS6KC1, TTC7B, UBE2V1, GPS2P1, KIR2DS5, INTS7, TRBV6-3, ARF1P2, COX4I1P1, PIK3R4, TRBV5-4, SLC4A7, SSBP2, ZNF607, CDC42BPB, PIAS1, USP10, IGLV5-52, MPV17L2, STAG3L1, CWC27, RTCB, RPIA, TRBV7-3,
QRICH1, MTND4P11, NCOA3, CCDC97, LZTFL1, PINX1, EIF3E, SUPT20H, DAB2IP, PSMG3, TMBIM6, CLSTN1, USP3, ZNF146, RPL23AP78, PAPOLA, SCAF4, RPL21P132, CIAPIN1, VRK1, ATN1, EPN1, GABPB1, KIF1C, MSH6,
RWDD4P2, JADE1, PPP1R8, LBR, PUSL1, TMX2, SDHAF3, CCT3, KTI12, ATIC, ORC5, DDX20, CPSF7, PSMC5, SH2D2A, TMEM43, MRPS9, NAP1L4, HNRNPF, HCG27, TTF1, ZNF394, APP, SLC3A2, GNA11,
POLE3, MFAP1, LIMD2, TRBV5-8, ANXA2P3, TRAV35, MEGF8, PIK3CD, ACAD8, CHCHD2P5, AAMP, APMAP, PSMA2, OSGIN2, ALDH5A1, TSFM, DPH5, DOLPP1, ALKBH2, CCT5, EIF3L, KRTAP5-14P, TRBV4-1, PRF1, KANSL1,
ARHGEF12, ELOCP4, ELOCP9, MTND3P3, ZNF654, PKD1, NMTRS-TGA3-1, IGHD1-1, IGHD1-14, IGHD1-20, IGHD1-26, IGHD1-7, IGHD1OR15-1A, IGHD1OR15-1B, IGHD2-21, IGHD4-11, IGHD4-17, IGHD4-23, IGHD4-4, IGHD4OR15-4A, IGHD4OR15-4B, IGHD5-12, IGHD5-18, IGHD5-24, IGHD5-5
